Organism: Saccharomyces cerevisiae S288C
Source: Gene Ontology annotations
Aspect: molecular function
Evidence codes: IBA biological aspect of ancestor; IDA direct assay; IEA electronic annotation; RCA reviewed computational analysis

Genes annotated directly (2):
- APT1: enables, IDA PMID:9864350; IEA; IBA; RCA (part of purine-containing compound salvage; occurs in cytosol; has input adenine; has input 5-O-phosphonato-alpha-D-ribofuranosyl diphosphate(5-); has output diphosphoric acid)
- APT2: enables, IEA; IBA; RCA (part of purine-containing compound salvage; occurs in cytosol; has input adenine; has input 5-O-phosphonato-alpha-D-ribofuranosyl diphosphate(5-); has output diphosphoric acid)

GO term: adenine phosphoribosyltransferase activity
Catalysis of the reaction: AMP + diphosphate = adenine + 5-phospho-alpha-D-ribose 1-diphosphate.
Identifier: GO:0003999
Parent terms: is a purine phosphoribosyltransferase activity
